Histamine receptor (HR)
Therapeutic Target Database, successful target

Class: GPCR rhodopsin

Drugs by highest clinical status
Approved: Histamine Phosphate (modulator); Repirinast (modulator)
Phase 3: Levomequitazine (antagonist)
Phase 2: ETX-9101 (modulator); LCB-2183 (modulator); ETS-6218 (modulator); Votucalis (antagonist)
Discontinued in Phase 3: OX-NLA (antagonist)
Discontinued in Phase 2: CP-118 (antagonist); Tesmilifene (modulator)
Terminated: KF-15766 (modulator); REV-598 (inhibitor)
